# PMC7617064-EMS151900-supplement-Supplementary_Information.pdf-8-NPAS2_NPAS2

Organism: Homo sapiens
Source: Harmonizome dataset Rummagene Transcription Factor Associations 2026
Set type: transcription factor
Association: gene-transcription factor associations from automated text-mining of biomedical literature
Measurement: association by text-mining

Genes (25):
NR1H4, PARP10, PARP12, PAX8, PER2, PPARA, PPARG, PROX1, RARA, RARRES2, RORA, RPLP0, RXRA, SAA1, SAA2, SERPINA1, SIRT5, SLC25A47, SOX9, STAT5A, TBX15, TSHZ2, ZFHX4, ZNF385B, ZNF619

Study: PMC7617064
